Set: degradation of DVL
Species: Homo sapiens
Database: Harmonizome dataset Reactome Pathways 2014
Link: http://www.reactome.org/PathwayBrowser/#/R-HSA-4641258
Set type: pathway

Genes (56):
CUL3, DACT1, DVL1, DVL2, DVL3, HECW1, KLHL12, PSMA1, PSMA2, PSMA3, PSMA4, PSMA5, PSMA6, PSMA7, PSMA8, PSMB1, PSMB10, PSMB11, PSMB2, PSMB3, PSMB4, PSMB5, PSMB6, PSMB7, PSMB8,
PSMB9, PSMC1, PSMC2, PSMC3, PSMC4, PSMC5, PSMC6, PSMD1, PSMD10, PSMD11, PSMD12, PSMD13, PSMD14, PSMD2, PSMD3, PSMD4, PSMD5, PSMD6, PSMD7, PSMD8, PSMD9, PSME1, PSME2, PSME3, PSME4,
PSMF1, RBX1, RPS27A, UBA52, UBB, UBC
